Organism: Homo sapiens
Source: miEAA, GO Annotations indirect mature

microRNAs (495):
hsa-let-7a-5p, hsa-let-7b-5p, hsa-let-7c-5p, hsa-let-7e-5p, hsa-miR-1-3p, hsa-miR-101-3p, hsa-miR-103a-3p, hsa-miR-103b, hsa-miR-107, hsa-miR-10a-3p, hsa-miR-10a-5p, hsa-miR-10b-3p, hsa-miR-10b-5p, hsa-miR-1193, hsa-miR-1207-5p, hsa-miR-122-5p, hsa-miR-124-3p, hsa-miR-1249-5p, hsa-miR-1251-3p, hsa-miR-1255a, hsa-miR-1255b-5p, hsa-miR-125a-3p, hsa-miR-125a-5p, hsa-miR-125b-5p, hsa-miR-126-5p,
hsa-miR-1275, hsa-miR-1286, hsa-miR-129-5p, hsa-miR-1298-3p, hsa-miR-1303, hsa-miR-130a-5p, hsa-miR-130b-3p, hsa-miR-132-3p, hsa-miR-1321, hsa-miR-1343-3p, hsa-miR-1343-5p, hsa-miR-141-3p, hsa-miR-143-5p, hsa-miR-145-3p, hsa-miR-145-5p, hsa-miR-148a-3p, hsa-miR-148b-3p, hsa-miR-149-3p, hsa-miR-152-3p, hsa-miR-155-5p, hsa-miR-15a-5p, hsa-miR-15b-5p, hsa-miR-16-2-3p, hsa-miR-16-5p, hsa-miR-181a-5p,
hsa-miR-181b-2-3p, hsa-miR-181b-3p, hsa-miR-181b-5p, hsa-miR-181c-5p, hsa-miR-181d-5p, hsa-miR-182-3p, hsa-miR-184, hsa-miR-185-5p, hsa-miR-186-5p, hsa-miR-187-5p, hsa-miR-1911-5p, hsa-miR-192-5p, hsa-miR-193a-5p, hsa-miR-193b-3p, hsa-miR-194-3p, hsa-miR-195-3p, hsa-miR-195-5p, hsa-miR-197-3p, hsa-miR-19a-3p, hsa-miR-19b-3p, hsa-miR-202-3p, hsa-miR-202-5p, hsa-miR-204-3p, hsa-miR-204-5p, hsa-miR-21-5p,
hsa-miR-211-5p, hsa-miR-2115-5p, hsa-miR-214-3p, hsa-miR-214-5p, hsa-miR-215-5p, hsa-miR-216b-3p, hsa-miR-218-5p, hsa-miR-221-3p, hsa-miR-222-3p, hsa-miR-223-5p, hsa-miR-2277-3p, hsa-miR-23a-3p, hsa-miR-23b-3p, hsa-miR-23c, hsa-miR-24-3p, hsa-miR-2467-3p, hsa-miR-26b-5p, hsa-miR-27a-3p, hsa-miR-27b-3p, hsa-miR-2909, hsa-miR-302c-5p, hsa-miR-30a-5p, hsa-miR-30d-5p, hsa-miR-31-3p, hsa-miR-3120-3p,
hsa-miR-3121-3p, hsa-miR-3133, hsa-miR-3135b, hsa-miR-3144-5p, hsa-miR-3150a-3p, hsa-miR-3150b-3p, hsa-miR-3153, hsa-miR-3159, hsa-miR-3162-5p, hsa-miR-3175, hsa-miR-3187-3p, hsa-miR-3190-3p, hsa-miR-3192-5p, hsa-miR-3197, hsa-miR-329-3p, hsa-miR-331-3p, hsa-miR-337-3p, hsa-miR-339-5p, hsa-miR-33a-5p, hsa-miR-33b-5p, hsa-miR-345-3p, hsa-miR-34a-5p, hsa-miR-34c-3p, hsa-miR-3612, hsa-miR-3613-3p,
hsa-miR-3616-3p, hsa-miR-3619-3p, hsa-miR-3619-5p, hsa-miR-362-3p, hsa-miR-3620-3p, hsa-miR-3649, hsa-miR-3652, hsa-miR-3660, hsa-miR-3663-5p, hsa-miR-3664-5p, hsa-miR-3674, hsa-miR-3680-3p, hsa-miR-3688-5p, hsa-miR-3689d, hsa-miR-3690, hsa-miR-3691-3p, hsa-miR-3692-5p, hsa-miR-371a-5p, hsa-miR-371b-5p, hsa-miR-372-5p, hsa-miR-373-5p, hsa-miR-374a-5p, hsa-miR-374b-3p, hsa-miR-376a-3p, hsa-miR-377-3p,
hsa-miR-377-5p, hsa-miR-382-3p, hsa-miR-3908, hsa-miR-3910, hsa-miR-3918, hsa-miR-3921, hsa-miR-3925-3p, hsa-miR-3934-5p, hsa-miR-3940-5p, hsa-miR-3941, hsa-miR-3942-5p, hsa-miR-412-3p, hsa-miR-424-5p, hsa-miR-4256, hsa-miR-4257, hsa-miR-4261, hsa-miR-4262, hsa-miR-4263, hsa-miR-4270, hsa-miR-4289, hsa-miR-4293, hsa-miR-4302, hsa-miR-4306, hsa-miR-4308, hsa-miR-431-5p,
hsa-miR-4310, hsa-miR-4314, hsa-miR-4319, hsa-miR-4328, hsa-miR-4420, hsa-miR-4421, hsa-miR-4422, hsa-miR-4423-5p, hsa-miR-4430, hsa-miR-4435, hsa-miR-4438, hsa-miR-4441, hsa-miR-4443, hsa-miR-4481, hsa-miR-4495, hsa-miR-4507, hsa-miR-4509, hsa-miR-4510, hsa-miR-4522, hsa-miR-4524a-3p, hsa-miR-4525, hsa-miR-4526, hsa-miR-455-3p, hsa-miR-4643, hsa-miR-4644,
hsa-miR-4646-5p, hsa-miR-4653-5p, hsa-miR-466, hsa-miR-4662a-5p, hsa-miR-4665-5p, hsa-miR-4666a-5p, hsa-miR-4667-5p, hsa-miR-4668-3p, hsa-miR-4668-5p, hsa-miR-4676-5p, hsa-miR-4682, hsa-miR-4684-5p, hsa-miR-4690-3p, hsa-miR-4693-3p, hsa-miR-4698, hsa-miR-4699-3p, hsa-miR-4700-3p, hsa-miR-4700-5p, hsa-miR-4701-5p, hsa-miR-4703-5p, hsa-miR-4704-3p, hsa-miR-4714-5p, hsa-miR-4716-3p, hsa-miR-4716-5p, hsa-miR-4719,
hsa-miR-4722-5p, hsa-miR-4723-5p, hsa-miR-4728-5p, hsa-miR-4732-3p, hsa-miR-4732-5p, hsa-miR-4739, hsa-miR-4744, hsa-miR-4745-5p, hsa-miR-4752, hsa-miR-4755-3p, hsa-miR-4755-5p, hsa-miR-4756-5p, hsa-miR-4760-3p, hsa-miR-4763-3p, hsa-miR-4766-3p, hsa-miR-4776-5p, hsa-miR-4781-3p, hsa-miR-4784, hsa-miR-4785, hsa-miR-4786-3p, hsa-miR-4789-3p, hsa-miR-4795-3p, hsa-miR-4799-5p, hsa-miR-4803, hsa-miR-483-5p,
hsa-miR-484, hsa-miR-491-3p, hsa-miR-495-3p, hsa-miR-497-5p, hsa-miR-499a-3p, hsa-miR-499b-3p, hsa-miR-5002-5p, hsa-miR-5006-3p, hsa-miR-5010-5p, hsa-miR-504-3p, hsa-miR-504-5p, hsa-miR-505-5p, hsa-miR-506-5p, hsa-miR-5089-5p, hsa-miR-5094, hsa-miR-510-3p, hsa-miR-513a-5p, hsa-miR-513b-5p, hsa-miR-514a-5p, hsa-miR-516a-3p, hsa-miR-516b-3p, hsa-miR-516b-5p, hsa-miR-5187-5p, hsa-miR-518c-5p, hsa-miR-5192,
hsa-miR-5193, hsa-miR-520a-3p, hsa-miR-520a-5p, hsa-miR-520d-5p, hsa-miR-524-5p, hsa-miR-525-5p, hsa-miR-532-5p, hsa-miR-541-3p, hsa-miR-542-5p, hsa-miR-548a-5p, hsa-miR-548ab, hsa-miR-548ad-5p, hsa-miR-548ae-5p, hsa-miR-548ak, hsa-miR-548am-5p, hsa-miR-548an, hsa-miR-548ap-5p, hsa-miR-548aq-5p, hsa-miR-548ar-5p, hsa-miR-548as-5p, hsa-miR-548au-5p, hsa-miR-548av-5p, hsa-miR-548ay-5p, hsa-miR-548az-5p, hsa-miR-548b-5p,
hsa-miR-548bb-5p, hsa-miR-548c-3p, hsa-miR-548c-5p, hsa-miR-548d-5p, hsa-miR-548e-5p, hsa-miR-548h-5p, hsa-miR-548i, hsa-miR-548j-5p, hsa-miR-548k, hsa-miR-548l, hsa-miR-548n, hsa-miR-548o-5p, hsa-miR-548p, hsa-miR-548s, hsa-miR-548t-5p, hsa-miR-548v, hsa-miR-548w, hsa-miR-548y, hsa-miR-5582-5p, hsa-miR-5584-5p, hsa-miR-5589-3p, hsa-miR-559, hsa-miR-5685, hsa-miR-5688, hsa-miR-5690,
hsa-miR-5692a, hsa-miR-5693, hsa-miR-5698, hsa-miR-5699-3p, hsa-miR-570-3p, hsa-miR-575, hsa-miR-576-5p, hsa-miR-578, hsa-miR-583, hsa-miR-586, hsa-miR-588, hsa-miR-590-5p, hsa-miR-593-3p, hsa-miR-595, hsa-miR-602, hsa-miR-603, hsa-miR-605-3p, hsa-miR-6071, hsa-miR-6074, hsa-miR-6077, hsa-miR-6086, hsa-miR-6125, hsa-miR-6127, hsa-miR-6129, hsa-miR-6130,
hsa-miR-6131, hsa-miR-6132, hsa-miR-6133, hsa-miR-6134, hsa-miR-616-5p, hsa-miR-6165, hsa-miR-619-5p, hsa-miR-623, hsa-miR-625-5p, hsa-miR-627-5p, hsa-miR-642a-3p, hsa-miR-642b-3p, hsa-miR-644a, hsa-miR-646, hsa-miR-6499-3p, hsa-miR-650, hsa-miR-6501-5p, hsa-miR-6504-3p, hsa-miR-6506-5p, hsa-miR-6511b-5p, hsa-miR-6514-3p, hsa-miR-6516-5p, hsa-miR-652-3p, hsa-miR-654-5p, hsa-miR-655-5p,
hsa-miR-658, hsa-miR-664a-3p, hsa-miR-665, hsa-miR-670-5p, hsa-miR-671-5p, hsa-miR-6719-3p, hsa-miR-6730-3p, hsa-miR-6731-5p, hsa-miR-6732-3p, hsa-miR-6733-5p, hsa-miR-6739-5p, hsa-miR-6742-3p, hsa-miR-6750-5p, hsa-miR-6751-5p, hsa-miR-6754-3p, hsa-miR-6754-5p, hsa-miR-6755-3p, hsa-miR-6758-5p, hsa-miR-6760-5p, hsa-miR-6763-5p, hsa-miR-6765-5p, hsa-miR-6769a-5p, hsa-miR-6769b-5p, hsa-miR-6777-3p, hsa-miR-6777-5p,
hsa-miR-6781-5p, hsa-miR-6783-3p, hsa-miR-6785-5p, hsa-miR-6790-3p, hsa-miR-6792-5p, hsa-miR-6793-5p, hsa-miR-6794-5p, hsa-miR-6795-5p, hsa-miR-6797-5p, hsa-miR-6799-5p, hsa-miR-6803-5p, hsa-miR-6804-5p, hsa-miR-6811-3p, hsa-miR-6811-5p, hsa-miR-6818-3p, hsa-miR-6820-5p, hsa-miR-6821-3p, hsa-miR-6822-5p, hsa-miR-6825-5p, hsa-miR-6827-5p, hsa-miR-6832-3p, hsa-miR-6832-5p, hsa-miR-6833-5p, hsa-miR-6835-3p, hsa-miR-6836-5p,
hsa-miR-6837-3p, hsa-miR-6838-5p, hsa-miR-6841-3p, hsa-miR-6843-3p, hsa-miR-6848-3p, hsa-miR-6849-3p, hsa-miR-6851-5p, hsa-miR-6852-5p, hsa-miR-6854-5p, hsa-miR-6856-3p, hsa-miR-6856-5p, hsa-miR-6858-3p, hsa-miR-6866-5p, hsa-miR-6870-5p, hsa-miR-6873-5p, hsa-miR-6877-5p, hsa-miR-6878-5p, hsa-miR-6880-5p, hsa-miR-6882-3p, hsa-miR-6883-5p, hsa-miR-6887-5p, hsa-miR-6888-5p, hsa-miR-6889-5p, hsa-miR-6895-3p, hsa-miR-6895-5p,
hsa-miR-7-1-3p, hsa-miR-7-2-3p, hsa-miR-7-5p, hsa-miR-7109-5p, hsa-miR-7111-5p, hsa-miR-7112-3p, hsa-miR-7113-3p, hsa-miR-7151-3p, hsa-miR-7157-5p, hsa-miR-7162-5p, hsa-miR-744-3p, hsa-miR-761, hsa-miR-764, hsa-miR-766-3p, hsa-miR-769-5p, hsa-miR-7705, hsa-miR-7847-3p, hsa-miR-7977, hsa-miR-802, hsa-miR-8054, hsa-miR-8055, hsa-miR-8063, hsa-miR-8064, hsa-miR-8081, hsa-miR-8085,
hsa-miR-8089, hsa-miR-8485, hsa-miR-873-5p, hsa-miR-877-5p, hsa-miR-891a-3p, hsa-miR-892c-5p, hsa-miR-922, hsa-miR-92a-1-5p, hsa-miR-92a-2-5p, hsa-miR-92b-5p, hsa-miR-93-3p, hsa-miR-937-5p, hsa-miR-939-3p, hsa-miR-939-5p, hsa-miR-944, hsa-miR-95-5p, hsa-miR-9500, hsa-miR-96-3p, hsa-miR-98-5p, hsa-miR-99a-5p

microRNA set: mRNA cap binding complex (GO:0005845)
